ubiquitin-like protein transferase activity
Candida dubliniensis CD36, Gene Ontology annotations

Catalysis of the transfer of a ubiquitin-like from one protein to another via the reaction X-ULP + Y = Y-ULP + X, where both X-ULP and Y-ULP are covalent linkages. ULP represents a ubiquitin-like protein.

Identifier: GO:0019787
Synonyms: small conjugating protein transferase activity
Parent terms: is a aminoacyltransferase activity; is a catalytic activity, acting on a protein
Child terms with annotated genes: ubiquitin-protein transferase activity (30); SUMO transferase activity (2); ubiquitin-like protein conjugating enzyme activity (6); ubiquitin-like protein ligase activity (18)
Aspect: molecular function
Evidence codes: IEA electronic annotation

Genes annotated directly (2):
- CD36_00810 (uncharacterized protein): enables, IEA
- CD36_82910 (uncharacterized protein): enables, IEA

Further genes annotated to more specific terms (32):
- BRE1 (E3 ubiquitin-protein ligase)
- CD36_04300 (ubiquitin-protein ligase)
- CD36_11830 (E2 ubiquitin-conjugating protein)
- CD36_13140 (E3 ubiquitin-protein ligase)
- CD36_26160 (putative ubiquitin-protein ligase)
- CD36_29690 (uncharacterized protein)
- CD36_31960 (E3 ubiquitin-protein ligase)
- CD36_34150 (E2 SUMO-conjugating protein)
- CD36_34665 (E2 ubiquitin-conjugating protein)
- CD36_34910 (phosphatidylinositol-3-phosphate-binding ubiquitin-protein ligase)
- CD36_40560 (ubiquitin-ubiquitin ligase)
- CD36_42830 (putative ubiquitin-protein ligase)
- CD36_44910 (uncharacterized protein)
- CD36_50560 (E2 ubiquitin-conjugating protein)
- CD36_54400 (uncharacterized protein)
- CD36_60210 (ubiquitin-conjugating protein)
- CD36_65200 (ubiquitin-protein ligase)
- CD36_80280 (SUMO-targeted ubiquitin ligase complex subunit)
- CD36_84360 (putative E3 ubiquitin-protein ligase)
- CD36_84750 (RBR-type E3 ubiquitin transferase)
- CD36_84950 (ubiquitin-ubiquitin ligase)
- CD36_85780 (glucose-induced degradation complex subunit)
- CD36_85970 (uncharacterized protein)
- CD36_87390 (E3 ubiquitin-protein ligase)
- HRT1 (SCF ubiquitin ligase complex subunit)
- NOT4 (CCR4-NOT core ubiquitin-protein ligase subunit)
- RAD18 (E3 ubiquitin-protein ligase)
- RAD5 (DNA helicase)
- RAD6 (E2 ubiquitin-conjugating protein)
- TRY3 (Try3p)
- UBC4 (E2 ubiquitin-conjugating protein)
- UBR1 (E3 ubiquitin-protein ligase)
